GO term: purine ribonucleoside monophosphate biosynthetic process
Species: Macaca mulatta
Database: Gene Ontology annotations
Description: The chemical reactions and pathways resulting in the formation of purine ribonucleoside monophosphate, a compound consisting of a purine base linked to a ribose sugar esterified with phosphate on the sugar.
Identifier: GO:0009168
Synonyms: purine ribonucleoside monophosphate anabolism; purine ribonucleoside monophosphate biosynthesis; purine ribonucleoside monophosphate formation; purine ribonucleoside monophosphate synthesis
Parent terms: is a purine nucleoside monophosphate biosynthetic process; is a ribonucleoside monophosphate biosynthetic process; is a purine ribonucleoside monophosphate metabolic process
Child terms with annotated genes: AMP biosynthetic process (13); GMP biosynthetic process (14); IMP biosynthetic process (12); XMP biosynthetic process (7)
Aspect: biological process
Evidence codes: IEA electronic annotation

Genes annotated directly: involved in, IEA (4):
- ADA (adenosine deaminase)
- AMPD1 (adenosine monophosphate deaminase 1)
- AMPD2 (adenosine monophosphate deaminase 2)
- AMPD3 (adenosine monophosphate deaminase 3)

Further genes annotated to more specific terms (18):
PPAT, PAICS, A0A5F7ZRZ3, IMPDH2, ADK, ADSS1, PFAS, GART, ADSL, ATIC, ADSS2, GMPS, PRTFDC1, LOC698764, IMPDH1, HPRT1, NUDT2, APRT
